Organism: Homo sapiens
Source: Enrichr library IDG Drug Targets 2022
Set type: protein targets of a drug or compound
Resource: https://drugcentral.org/

Genes (29):
ADORA3, ADRA1A, ADRA1B, ADRA1D, ADRA2A, ADRA2B, ADRA2C, CACNA1C, CDC25A, CYP2D6, DRD1, DRD2, DRD3, DRD4, DRD5, HTR1A, HTR1B, HTR1D, HTR1E, HTR1F, HTR2A, HTR2B, HTR5A, HTR6, HTR7,
SCN1A, SCN2A, SCN3A, TOP1

Gene set: Yohimbine
